Organism: Homo sapiens
Source: Enrichr library HMDB Metabolites
Set type: enzymes and proteins linked to a metabolite
Resource: http://www.hmdb.ca/downloads

Genes (18):
ADH1A, ADH1B, ADH1C, ADH4, ADH5, ADH6, ADH7, AKR1A1, ALDH1B1, ALDH2, ALDH3B1, ALDH3B2, CYP2E1, GABRA1, GLRA1, GLRA2, GRIN3A, MPST

Set: Ethanol (HMDB00108)
